Gene set: FSHR
Organism: Homo sapiens
Source: Harmonizome dataset MSigDB Cancer Gene Co-expression Modules
Set type: co-expressed gene
Association: gene-gene associations by co-expression of genes across collections of microarray samples
Measurement: gene expression by microarray or RNA-seq
follicle stimulating hormone receptor. The protein encoded by this gene belongs to family 1 of G-protein coupled receptors. It is the receptor for follicle stimulating hormone and functions in gonad development. Mutations in this gene cause ovarian dysgenesis type 1, and also ovarian hyperstimulation syndrome. Alternative splicing results in multiple transcript variants. [provided by RefSeq, Mar 2010] (NCBI Entrez Gene Database, 2492)
Link: http://www.broadinstitute.org/gsea/msigdb/cards/MORF_FSHR

Genes (282):
ABCB1, ABCB10, ABCC8, ABO, ADAM20, ADAM22, ADAMTSL3, ADGRL2, AMMECR1, AMOT, AOC4P, APOBEC1, AQP7, ARL3, ATF2, ATF6B, ATP10B, ATP2B2, ATP4B, ATP8B1, ATXN3, B4GALT6, BCL2L11, BMP10, BRD4,
BRINP3, BRWD1, C1orf216, C6, CACNA2D1, CADM4, CALN1, CAMK4, CAMTA1, CCL16, CCR3, CCR6, CD8A, CDC42BPA, CDC73, CDH4, CDR1, CEP162, CFH, CHRNB4, CKM, CLCN3, CMKLR2, COL14A1, COL19A1,
COL8A1, COLGALT2, COQ7, COX6A2, CPB2, CPEB3, CRHR1, CTSB, CXCL5, CYP2C19, CYP2E1, CYP4F2, DAZL, DBT, DDI2, DDX52, DGCR5, DKFZP434C153, DMD, DMPK, DNAJC22, DRC3, DRD1, ECM2, EDIL3,
ELAVL2, ENTPD3, EPHB2, ERCC4, EXOC4, EXOC6B, EYA1, F2RL1, F2RL3, FAM13A, FAM153B, FAS, FBXL4, FGF18, FGF2, FGF9, FLRT2, FNTB, FOSL1, FRY, FSHR, FUT1, FZD5, GABRB2, GCA,
GCM1, GHRHR, GJB5, GLRA3, GNG4, GPLD1, GPR171, GPR18, GPR19, GRIK1, GUCY2C, GUCY2F, GYPA, H3C6, HCRTR2, HEPH, HNF1A, HSD3B2, HSPA1L, HTR1E, IFNA1, IFNA10, IFNA14, IFNA2, IFNA8,
IFNW1, IGKV7-3, IL11RA, IL16, IL4, IL5, IL7, IPO9, ISL1, ITGBL1, ITIH3, JADE3, JRKL, KCNA5, KCNJ6, KDR, KLRC4, KNG1, KRT2, KRT34, LDB3, LECT2, LGI1, LILRA1, LORICRIN,
MAGEA8, MAGEA9, MAP2, MAP2K7, MAP3K1, MC5R, MDM2, MINDY2, MLLT10, MON2, MPP3, MSH3, MUC8, MYH2, MYT1, NDP, NEB, NFAT5, NHEJ1, NOL4, NOS2, NPFF, NR1I2, NR3C2, NTNG2,
NXPE3, OCM, OPLAH, OR10H3, OR2B6, P2RY10, PART1, PAX6, PAXIP1, PCDHB17P, PCDHGB7, PCM1, PDCD1, PDE10A, PDE4D, PDE6A, PGM3, PHF10, PHLDB1, PHOX2B, PLA2R1, PLPPR4, POLR1HASP, POLR3F, POU6F1,
POU6F2, PPM1E, PPP1R12B, PRIM2, PRKCA, PSG1, PTPN20, PTPRB, PTPRR, PVR, R3HCC1L, RAD51D, RB1CC1, RBBP7, RBMS3, RGS7, RNF24, RORB, RPS6KA5, RREB1, RUNX2, RXRG, RYR1, RYR3, S100A5,
SERPINA4, SGCD, SGPL1, SIM2, SIRPB1, SIX6, SLC15A1, SLC17A1, SLC17A3, SLC22A6, SLC26A4, SLC33A1, SLC46A3, SLC4A8, SLC6A2, SMYD3, SPA17, SPAG11B, SPRR2C, SRPK3, ST8SIA1, STAC, SULT4A1, SUPT3H, SYT5,
TACC2, TANC2, TBX19, TBXT, TENM4, TFDP2, THPO, TLL1, TMEM26, TNK1, TPD52L1, TRIM24, TRIO, TSHB, TSPAN2, TSSK2, TTN, TTTY1, ULK2, USP46, VSTM4, WBP4, YLPM1, ZBTB14, ZBTB40,
ZNF132, ZNF141, ZNF157, ZNF202, ZNF266, ZNF33B, ZSCAN26
